interleukin-9 receptor binding
Canis lupus familiaris, Gene Ontology annotations

Binding to an interleukin-9 receptor.

Identifier: GO:0005140
Parent terms: is a cytokine receptor binding; is a growth factor receptor binding
Aspect: molecular function
Evidence codes: IBA biological aspect of ancestor; IEA electronic annotation

Genes annotated directly (1):
- IL9 (interleukin 9): enables, IBA; IEA
